EPS15 (Homo sapiens): relations recorded in curated interaction databases

EPS15 interacts with AATK (IntAct/BioGRID) [PMID 35384245]; ABL1 (IntAct/BioGRID) [PMID 17474147, 19380743]; ACBD5 (BioGRID) [PMID 34079125]; ACTB (IntAct/BioGRID) [PMID 19380743, 26496610]; AGFG1 (BIND/IntAct/BioGRID/HPRD) [PMID 9303539, 10613896, 11062555]; AGFG2 (BIND/BioGRID/HPRD) [PMID 9303539, 10613896]; AHCY (IntAct) [PMID 28877994]; AMPH (HPRD) [PMID 17762867]; ANLN (IntAct/BioGRID) [PMID 26496610]; AP1B1 (IntAct/BioGRID) [PMID 12538641, 19380743, 33961781]; AP1G1 (BioGRID) [PMID 15758025, 18524853]; AP2A1 (IntAct/BioGRID/HPRD) [PMID 8662627, 9049247, 10764745, 10953014, 19380743, 35271311]; AP2A2 (IntAct/BioGRID/HPRD) [PMID 8662627, 10809762, 18362181, 19380743, 26822536, 35271311]; AP2B1 (IntAct/BioGRID) [PMID 19380743, 33961781, 34079125, 35271311]; AP2M1 (IntAct/BioGRID/HPRD) [PMID 17762867, 19380743, 24189400, 26186194, 28514442, 33961781 and 1 more]; AP2S1 (IntAct/BioGRID) [PMID 19380743, 28514442, 33961781, 35271311]; ARHGAP18 (BioGRID) [PMID 35271311]; AURKA (IntAct/BioGRID) [PMID 26186194, 28514442, 32989298, 33961781]; BAP1 (BioGRID) [PMID 35446349]; BCR (BioGRID) [PMID 36736316]; BIN1 (HPRD) [PMID 17762867]; BMI1 (IntAct) [PMID 34316702]; BMP2K (IntAct/BioGRID) [PMID 19380743]; C9orf78 (BioGRID) [PMID 35241646]; CAPZA2 (IntAct/BioGRID) [PMID 26496610].
EPS15 interacts with CCDC172 (IntAct/BioGRID) [PMID 28514442, 33961781]; CCNF (BioGRID) [PMID 36114006]; CCT3 (BioGRID) [PMID 19380743]; CD4 (BioGRID) [PMID 16497223]; CDC40 (BIND/IntAct/BioGRID) [PMID 9303539, 35044719]; CDH1 (BioGRID) [PMID 25468996]; CFTR (IntAct) [PMID 36012204]; CLINT1 (BioGRID) [PMID 12429846]; CLTA (BioGRID) [PMID 34079125, 35271311]; CLTB (IntAct/BioGRID) [PMID 26496610, 34079125, 35271311]; CLTC (IntAct/BioGRID) [PMID 18524853, 26496610]; CORO7 (BioGRID) [PMID 24768539]; CRK (IntAct/BioGRID/HPRD) [PMID 7797522, 19380743, 31980649, 33961781]; CRKL (BioGRID) [PMID 19380743, 33961781]; CTTN (IntAct) [PMID 28877994]; DAB2 (IntAct) [PMID 22648170]; DBN1 (IntAct/BioGRID) [PMID 26496610]; DCAF1 (BioGRID) [PMID 19380743]; DENND1A (HPRD) [PMID 17762867]; DLGAP5 (IntAct) [PMID 37219487]; DNAJC5 (BioGRID) [PMID 33957083]; DNAJC6 (BioGRID) [PMID 33961781]; DNM1 (HPRD) [PMID 11483962]; DNM2 (BioGRID/HPRD) [PMID 11483962]; DRAM1 (IntAct/BioGRID) [PMID 35044719].
EPS15 interacts with DVL2 (BioGRID) [PMID 31340145, 36398662]; DYRK1A (BioGRID) [PMID 31024071]; EGFR (IntAct/BioGRID/HPRD) [PMID 9049247, 15701692, 16429130, 16499958, 19109251, 21226813 and 2 more]; ELAVL1 (BioGRID) [PMID 19322201]; ELF3 (HPRD) [PMID 10064583]; EPHA2 (BioGRID) [PMID 23874206]; EPN1 (IntAct/BioGRID/HPRD) [PMID 9723620, 15809337, 16429130, 17762867, 18200045, 18375383 and 2 more]; EPN2 (BIND/HPRD) [PMID 9303539, 10567358]; EPN3 (BioGRID) [PMID 21115825]; EPS15L1 (BioGRID) [PMID 33961781, 35271311]; ERBB2 (IntAct) [PMID 16314522]; ESR1 (IntAct/BioGRID) [PMID 31527615]; FAM131B (BioGRID) [PMID 28514442, 33961781]; FCHO1 (IntAct/BioGRID) [PMID 26822536, 27237791, 28514442, 33961781]; FCHO2 (IntAct/BioGRID) [PMID 19380743, 21762413, 27237791, 35271311]; FGFR4 (IntAct/BioGRID) [PMID 35384245]; FLNA (IntAct/BioGRID) [PMID 26496610]; FMR1 (IntAct) [PMID 31413325]; FN1 (IntAct/BioGRID) [PMID 19738201]; FYN (IntAct) [PMID 17474147]; GAK (IntAct/BioGRID) [PMID 26496610]; GJA1 (BioGRID) [PMID 19835873, 21554242, 25070368, 34079125]; GRB2 (IntAct/BioGRID) [PMID 7797522, 17474147, 19109251]; GTSE1 (IntAct/BioGRID) [PMID 26496610]; H4C1 (BioGRID) [PMID 19380743].
EPS15 interacts with H4C11 (BioGRID) [PMID 19380743]; H4C12 (BioGRID) [PMID 19380743]; H4C13 (BioGRID) [PMID 19380743]; H4C14 (BioGRID) [PMID 19380743]; H4C15 (BioGRID) [PMID 19380743]; H4C16 (BioGRID) [PMID 19380743]; H4C2 (BioGRID) [PMID 19380743]; H4C3 (BioGRID) [PMID 19380743]; H4C4 (BioGRID) [PMID 19380743]; H4C5 (BioGRID) [PMID 19380743]; H4C6 (BioGRID) [PMID 19380743]; H4C8 (BioGRID) [PMID 19380743]; H4C9 (BioGRID) [PMID 19380743]; HDAC1 (BioGRID) [PMID 34709266]; HGS (BioGRID/HPRD) [PMID 10514494, 10809762, 12551915, 15772161, 18362181, 27008177]; HNRNPA2B1 (BioGRID) [PMID 35271311]; HNRNPL (BioGRID) [PMID 28611215]; HSPA1A (BioGRID) [PMID 19380743, 32687490]; HSPA1B (BioGRID) [PMID 19380743, 32687490]; HSPA1L (BioGRID) [PMID 19380743]; HSPA5 (BioGRID) [PMID 19380743]; HSPA7 (BioGRID) [PMID 19380743, 32687490]; HSPA8 (BioGRID) [PMID 19380743, 32687490]; HSPA9 (BioGRID) [PMID 19380743]; INO80E (BioGRID) [PMID 33961781].
EPS15 interacts with INSYN1 (BioGRID) [PMID 33961781]; IQGAP1 (IntAct/BioGRID) [PMID 19380743, 26496610]; ITGA4 (BioGRID) [PMID 22623428]; ITSN1 (IntAct/BioGRID/HPRD) [PMID 10064583, 22558309, 26344197, 32203420]; ITSN2 (BioGRID) [PMID 22558309, 26344197, 32203420]; KDM1A (BioGRID) [PMID 34709266]; KIF14 (BioGRID) [PMID 31586073]; KPNB1 (IntAct) [PMID 16314522]; KRT1 (BioGRID) [PMID 19380743]; KRT10 (BioGRID) [PMID 19380743]; KRT14 (BioGRID) [PMID 19380743]; KRT16 (BioGRID) [PMID 19380743]; KRT17 (BioGRID) [PMID 19380743]; KRT2 (BioGRID) [PMID 19380743]; KRT3 (BioGRID) [PMID 19380743]; KRT32 (BioGRID) [PMID 19380743]; KRT33A (IntAct) [PMID 19380743]; KRT33B (BioGRID) [PMID 19380743]; KRT34 (BioGRID) [PMID 19380743]; KRT35 (BioGRID) [PMID 19380743]; KRT36 (IntAct/BioGRID) [PMID 19380743]; KRT37 (BioGRID) [PMID 19380743]; KRT38 (BioGRID) [PMID 19380743]; KRT4 (BioGRID) [PMID 19380743]; KRT5 (BioGRID) [PMID 19380743].
EPS15 interacts with KRT6A (BioGRID) [PMID 19380743]; KRT73 (BioGRID) [PMID 19380743]; KRT75 (BioGRID) [PMID 19380743]; KRT79 (BioGRID) [PMID 19380743]; KRT82 (BioGRID) [PMID 19380743]; KRT83 (BioGRID) [PMID 19380743]; KRT85 (BioGRID) [PMID 19380743]; KRT86 (BioGRID) [PMID 19380743]; KRT9 (BioGRID) [PMID 19380743]; KRTAP9-3 (BioGRID) [PMID 19380743]; LAPTM5 (BIND/IntAct/BioGRID/HPRD) [PMID 15231748]; LIMA1 (IntAct/BioGRID) [PMID 26496610]; LMTK3 (IntAct/BioGRID) [PMID 35044719]; LSR (IntAct/BioGRID) [PMID 28514442, 33961781]; MACC1 (BioGRID) [PMID 33961781]; MAP4 (BioGRID) [PMID 19380743]; MAPK14 (BioGRID) [PMID 24269888]; MAPRE1 (IntAct/BioGRID) [PMID 26496610]; MCCC2 (IntAct/BioGRID) [PMID 19380743]; MDM2 (IntAct) [PMID 20195357]; MIB1 (BioGRID) [PMID 31462741]; MLLT10 (IntAct/BioGRID) [PMID 35044719]; MLLT6 (IntAct/BioGRID) [PMID 35044719]; MTNR1A (IntAct/BioGRID) [PMID 26514267]; MYH9 (IntAct/BioGRID) [PMID 26496610].
EPS15 interacts with MYO19 (IntAct/BioGRID) [PMID 26496610]; MYO6 (IntAct/BioGRID) [PMID 26950368, 29467281]; NAA40 (BioGRID) [PMID 33916271]; NAGPA (BioGRID/HPRD) [PMID 11723124]; NAPA (IntAct) [PMID 28877994]; NAPG (IntAct) [PMID 28877994]; NCK1 (IntAct) [PMID 17474147]; NECAP1 (BioGRID/HPRD) [PMID 17762867, 19380743]; NECAP2 (IntAct/BioGRID/HPRD) [PMID 17762867, 19380743, 35271311]; NEDD4 (BioGRID/HPRD) [PMID 11919637, 17013377]; NONO (BioGRID) [PMID 19380743]; NTRK1 (BioGRID) [PMID 25921289]; NUMB (BIND/IntAct/BioGRID/HPRD) [PMID 9303539, 10953014, 23211419, 37219487]; NUMBL (BIND/HPRD) [PMID 9303539]; OCLN (BioGRID) [PMID 19478092]; OPTN (BioGRID) [PMID 17626244, 31723608]; OXCT1 (IntAct/BioGRID) [PMID 28514442, 33961781]; PCCB (BioGRID) [PMID 19380743]; PDLIM7 (IntAct/BioGRID) [PMID 26496610]; PHF21A (BioGRID) [PMID 34709266]; PHGDH (IntAct) [PMID 28877994]; PICALM (IntAct/BioGRID) [PMID 26496610, 28514442, 35044719]; PITRM1 (HPRD) [PMID 11381094]; PLEKHA7 (IntAct) [PMID 28877994]; PLK1 (IntAct/BioGRID) [PMID 25659891, 32707033].
EPS15 interacts with PML (BioGRID) [PMID 34795231]; POLR2J2 (BioGRID) [PMID 33961781]; POLR2J3 (BioGRID) [PMID 33961781]; PPP1CB (IntAct/BioGRID) [PMID 26496610]; PRDX1 (BioGRID) [PMID 19380743]; PRKN (BioGRID) [PMID 16862145]; PTPN1 (IntAct/DIP) [PMID 25728925]; PTPN13 (IntAct/DIP) [PMID 25728925]; PTPN23 (BioGRID) [PMID 34761192]; PTPN3 (IntAct/DIP) [PMID 25728925]; RAB11FIP2 (BioGRID) [PMID 12364336]; RABL6 (BioGRID) [PMID 22863883]; RAD23A (BioGRID) [PMID 19013454]; RARRES1 (BioGRID) [PMID 33961781]; RCOR1 (BioGRID) [PMID 34709266]; REPS2 (BioGRID/HPRD) [PMID 10393179]; RIGI (BioGRID) [PMID 32513696]; RNF11 (BIND/IntAct/BioGRID/HPRD) [PMID 14755250, 23222715, 24377927]; RNF26 (BioGRID) [PMID 27368102]; RNPS1 (BioGRID) [PMID 33961781]; RPN1 (IntAct) [PMID 28877994]; RPRD1B (IntAct) [PMID 28877994]; RPS27A (HPRD) [PMID 16429130]; RPSA (IntAct) [PMID 28877994]; RRBP1 (IntAct) [PMID 28877994].
EPS15 interacts with RSPRY1 (IntAct) [PMID 28877994]; RUFY4 (BioGRID) [PMID 33961781]; RUNDC3A (IntAct/BioGRID) [PMID 28514442, 33961781]; SAFB (IntAct) [PMID 28877994]; SCAMP1 (BioGRID) [PMID 10777571]; SDC4 (IntAct) [PMID 28877994]; SEC13 (IntAct) [PMID 28877994]; SEC23A (IntAct) [PMID 28877994]; SEC23B (IntAct) [PMID 28877994]; SEC24C (IntAct) [PMID 28877994]; SEH1L (IntAct) [PMID 28877994]; SEMA7A (IntAct) [PMID 28877994]; SEPHS1 (IntAct) [PMID 28877994]; SEPTIN2 (IntAct) [PMID 28877994]; SEPTIN7 (IntAct) [PMID 28877994]; SERPINH1 (IntAct) [PMID 28877994]; SET (IntAct) [PMID 28877994]; SETD1A (IntAct) [PMID 28877994]; SF1 (IntAct) [PMID 28877994]; SFPQ (IntAct) [PMID 28877994]; SGF29 (IntAct) [PMID 28877994]; SGIP1 (BioGRID) [PMID 26822536, 27237791, 33961781]; SGTA (IntAct) [PMID 28877994]; SH3BP4 (BIND/IntAct/BioGRID) [PMID 9303539, 16325581, 33761321, 35044719]; SH3GL1 (IntAct) [PMID 28877994].
EPS15 interacts with SH3KBP1 (IntAct) [PMID 28877994]; SHKBP1 (IntAct) [PMID 28877994]; SIPA1L3 (IntAct) [PMID 28877994]; SLBP (IntAct) [PMID 28877994]; SLC25A13 (HPRD) [PMID 11872741]; SLC25A41 (IntAct/BioGRID) [PMID 26186194, 28514442, 33961781]; SLC6A3 (BioGRID) [PMID 16885233]; SMN1 (IntAct) [PMID 28877994]; SMN2 (IntAct) [PMID 28877994]; SMTN (IntAct) [PMID 28877994]; SNAP91 (BioGRID/HPRD) [PMID 12807910, 17762867, 33961781]; SNRNP70 (IntAct) [PMID 28877994]; SNW1 (IntAct) [PMID 28877994]; SNX9 (IntAct) [PMID 28877994]; SORBS1 (IntAct) [PMID 28877994]; SORBS2 (IntAct) [PMID 28877994]; SPART (BioGRID/HPRD) [PMID 16036216]; SPATA31E1 (IntAct/BioGRID) [PMID 35044719]; SPC25 (IntAct/BioGRID) [PMID 26186194, 28514442, 33961781]; SPINT1 (IntAct) [PMID 28877994]; SPOPL (BioGRID) [PMID 27008177]; SPTAN1 (IntAct) [PMID 28877994]; SPTBN1 (IntAct) [PMID 28877994]; SQSTM1 (IntAct) [PMID 28877994]; SRC (IntAct) [PMID 28877994].
EPS15 interacts with SRRM2 (IntAct) [PMID 28877994]; SRRT (IntAct) [PMID 28877994]; SSR1 (IntAct) [PMID 28877994]; STAM (HPRD) [PMID 12551915]; STAM2 (BioGRID/HPRD) [PMID 12551915]; STAMBP (HPRD) [PMID 14755250]; STAMBPL1 (IntAct/BioGRID) [PMID 28514442, 33961781]; STK40 (BioGRID) [PMID 28089446]; STOML2 (IntAct) [PMID 28877994]; STON2 (IntAct/BioGRID) [PMID 11381094, 18200045, 19380743, 28877994, 35044719, 37219487]; SYCE1 (BioGRID) [PMID 33961781]; SYNC (BioGRID) [PMID 33961781]; SYNJ1 (HPRD) [PMID 9428629, 17762867]; SYNPO (IntAct/BioGRID) [PMID 26496610]; SYT1 (IntAct) [PMID 18200045]; TFAP2A (BioGRID) [PMID 9490719, 18524853]; TFRC (IntAct) [PMID 23211419]; TGFB1 (BioGRID) [PMID 19109251]; TMEM114 (IntAct/BioGRID) [PMID 35044719]; TMEM17 (IntAct/BioGRID) [PMID 26638075]; TRAF2 (IntAct/BioGRID) [PMID 19380743]; TRIM23 (BioGRID) [PMID 35844135]; TRIM56 (BioGRID) [PMID 29395067]; TRIM67 (BioGRID) [PMID 36215168]; TUBB (BioGRID) [PMID 19380743].
EPS15 interacts with UBA52 (HPRD) [PMID 16429130]; UBB (HPRD) [PMID 16429130]; UBC (BioGRID/HPRD) [PMID 16429130, 17013377, 19380743, 19880507, 28082312, 28190767 and 2 more]; UBE2D1 (BioGRID) [PMID 17588522]; UBE2D2 (BioGRID) [PMID 17588522]; UBE2D3 (BioGRID) [PMID 17588522]; UBE2E1 (BioGRID) [PMID 17588522]; UBE2H (BioGRID) [PMID 17588522]; UBQLN1 (IntAct/BioGRID/HPRD) [PMID 16159959, 17082820, 18199683]; UBQLN2 (BioGRID) [PMID 18199683, 33277362]; UBQLN3 (IntAct/BioGRID) [PMID 35044719]; USP8 (BioGRID) [PMID 16771824]; VASP (BioGRID) [PMID 34079125]; VCAM1 (IntAct/BioGRID) [PMID 19738201, 22623428]; VSIG8 (BioGRID) [PMID 19380743]; WEE1 (IntAct/BioGRID) [PMID 35044719]; WNK3 (IntAct/BioGRID) [PMID 32707033]; XPO1 (BioGRID) [PMID 26673895]; ZCCHC10 (BioGRID) [PMID 33961781]; ZNF585A (BioGRID) [PMID 26496610]; ZRANB1 (BioGRID) [PMID 35944360].
EPS15 is in a complex with EGFR (CORUM) [PMID 16862145]; PRKN (CORUM) [PMID 16862145]; STON2 (CORUM) [PMID 18200045].